central nervous system development
Danio rerio, ZFIN single-gene phenotypes, by affected structure or process

The process whose specific outcome is the progression of the central nervous system over time, from its formation to the mature structure. The central nervous system is the core nervous system that serves an integrating and coordinating function. In vertebrates it consists of the brain and spinal cord. In those invertebrates with a central nervous system it typically consists of a brain, cerebral ganglia and a nerve cord.

Identifier: GO:0007417
Synonyms: CNS development
Parent terms: is a system development; is a animal gross anatomical part developmental process; part of nervous system development
Child terms with annotated genes: ventral midline development (11); brain development (307); microglia differentiation (6); spinal cord development (30); central nervous system morphogenesis (2); preganglionic parasympathetic fiber development (7); central nervous system neuron differentiation (65); central nervous system segmentation (4); astrocyte differentiation (11); oligodendrocyte differentiation (26); establishment of blood-brain barrier (5)
Aspect: biological process
Further genes annotated only to more specific terms: 384

Genes whose perturbation gives this phenotype (20):
- appa (amyloid beta precursor protein a): (disrupted) AB + MO2-appa ZDB-PUB-121220-23
- appb (amyloid beta precursor protein b): (disrupted) AB + MO4-appb ZDB-PUB-121220-23
- dpysl2b (dihydropyrimidinase like 2b): (disrupted) WT + MO2-dpysl2b ZDB-PUB-111206-8
- draxina (dorsal inhibitory axon guidance protein a): (process quality) WT + MO2-draxina ZDB-PUB-120125-37; (process quality) WT + MO1-draxina ZDB-PUB-120125-37
- ecrg4a (ECRG4 augurin precursor a): (disrupted) WT + MO1-ecrg4a ZDB-PUB-110316-32
- fgf8a (fibroblast growth factor 8a): (disrupted) fgf8a<ti282a/ti282a> ZDB-PUB-080902-15
- foxp2 (forkhead box P2): (disrupted) foxp2<zc82/+>; foxp2<zc84/+> ZDB-PUB-120905-7
- glrx2 (glutaredoxin 2): (disrupted) WT + MO1-glrx2 ZDB-PUB-111206-8
- hsbp1b (heat shock factor binding protein 1b): (disrupted) WT + MO1-hsbp1b ZDB-PUB-140303-9
- irx1a (iroquois homeobox 1a): (disrupted) WT + MO1-irx1a ZDB-PUB-041022-7
- nfia (nuclear factor I/A): (disrupted) nfia<sa16768/sa16768> ZDB-PUB-210512-11
- nipblb (NIPBL cohesin loading factor b): (disrupted) AB + MO3-nipblb ZDB-PUB-131119-22
- pank2 (pantothenate kinase 2): (disrupted) AB + MO1-pank2 ZDB-PUB-151019-5
- prnpb (prion protein b): (disrupted) AB + MO1-prnpb ZDB-PUB-121220-23
- slc16a2 (solute carrier family 16 member 2): (disrupted) biu1Tg; biu3Tg + MO1-slc16a2 ZDB-PUB-121205-22
- smc1a (structural maintenance of chromosomes 1A): (disrupted) AB + MO2-smc1a ZDB-PUB-150725-3; (disrupted) AB + MO3-smc1a ZDB-PUB-150725-3; (disrupted) AB + MO1-smc1a ZDB-PUB-150725-3
- sox3 (SRY-box transcription factor 3): (disrupted) WT + MO1-sox3 + MO2-sox3 ZDB-PUB-080630-4
- ugdh (UDP-glucose 6-dehydrogenase): (process quality) ugdh<m310/m310> ZDB-PUB-140321-42
- zeb2a (zinc finger E-box binding homeobox 2a): (disrupted) WT + MO1-zeb2a ZDB-PUB-080327-2; (disrupted) WT + MO2-zeb2a ZDB-PUB-080327-2
- zeb2b (zinc finger E-box binding homeobox 2b): (disrupted) WT + MO1-zeb2b ZDB-PUB-080327-2; (disrupted) WT + MO2-zeb2b ZDB-PUB-080327-2
